Phenotype: decreased pancreas weight
Species: Mus musculus
Database: Mouse Genome Informatics, Mammalian Phenotype annotations of single-gene genotypes
Description: reduction in the average weight of the organ that secretes pancreatic juice into the duodenum and secretes glucagon and insulin into the bloodstream
Identifier: MP:0009109
Synonyms: reduced pancreas weight
Parent terms: is a small pancreas; is a abnormal pancreas weight

Genes whose perturbation gives this phenotype (9):
- Agtr2 (angiotensin II receptor, type 2): Agtr2<tm1Tin>/Y PMID:19033539; Agtr2<tm1Tin>/Agtr2<tm1Tin> PMID:19033539
- Col5a3 (collagen, type V, alpha 3): Col5a3<tm1Dgr>/Col5a3<tm1Dgr> PMID:21293061
- Cpa1 (carboxypeptidase A1, pancreatic): Cpa1<tm1.1Satom>/Cpa1<tm1.1Satom> PMID:30045879
- E2f1 (E2F transcription factor 1): E2f1<tm1Njd>/E2f1<tm1Njd> PMID:15124020
- Hnf1a (HNF1 homeobox A): Hnf1a<tm1Mya>/Hnf1a<tm1Mya> PMID:9593777
- Pdx1 (pancreatic and duodenal homeobox 1): Pdx1<tm1Cvw>/Pdx1<tm1.1Stof> PMID:19487809
- Prss3b (serine protease 3B): Prss3b<tm1.1Satom>/Prss3b<+> PMID:30487519
- Sik3 (SIK family kinase 3): Sik3<tm1Htake>/Sik3<tm1Htake> PMID:22662228
- Slc2a2 (solute carrier family 2 (facilitated glucose transporter), member 2): Slc2a2<tm1Thor>/Slc2a2<tm1Thor> PMID:9354799
